Gene list: PMC4407272-elife06857s001.xls-MITF Partners SNF-MITF Partners MITF
Species: Homo sapiens
Database: Enrichr library Rummagene transcription factors
Study: PMC4407272
Set type: gene sets mined from supplementary tables of open-access papers
Resource: https://rummagene.com/

Genes (315):
AATF ABCF2 ABCF2-H2BK1 ACSL1 ACSL5 ACTA1 ADAR AKAP8 AKAP8L ANAPC7 ANKRD44 AP1B1 AP3D1 API5 ARCN1 ARHGEF2 ARMC8 ATM ATP5F1A BAG2 BTAF1 CAPZA1 CAPZB CBX4 CCAR2
CCT3 CHD2 CHD4 CHD7 CHD8 CLNS1A COPA COPB1 COPB2 COPG1 COPG2 CPSF1 CSE1L CTAG1A CTAG1B CTNNB1 DDB1 DDX1 DDX17 DDX20 DDX21 DDX39A DDX3X DDX5 DHX15
DHX9 DNAJA1 DNAJC10 DNM2 DYNC1H1 EEF1A1 EEF1A1P5 EEF1A2 EEF2 EFTUD2 EIF2B4 EIF3A EIF3C EIF3CL EIF3D EIF3L EIF4A1 EPS8 EWSR1 EXOSC10 FARP2 FLII FMR1 FNBP1L FUBP3
FXR1 GCN1 GEMIN4 GIGYF2 GNL2 GNL3 GSN GTF3C1 GTF3C2 GTF3C3 GTF3C4 GTPBP4 HADHA HERC2 HNRNPA3 HNRNPF HNRNPH1 HNRNPK HNRNPL HNRNPLL HNRNPM HNRNPR HNRNPU HNRNPUL1 HSP90AA1
HSP90AA4P HSP90AB1 HSP90AB3P HSP90B1 HSP90B2P HSPA1L HSPA4 HSPA5 HSPA9 HSPD1 HSPH1 ILF2 INTS7 INTS8 IPO5 IQGAP1 JAK1 KHDRBS1 KPNA1 KPNA2 KPNA4 KPNB1 LAS1L LRPPRC MAEA
MAP1B MAP7D1 MAPK1 MATR3 MCM3 MCM5 MCM7 MDN1 MITF MKI67 MSH2 MSH6 MTOR MTREX MYBBP1A MYO1A MYO1B MYO9B NDN NELFCD NES NEURL4 NOC2L NOC4L NOL11
NOP14 NOP56 NOP58 NOP9 NPM1 NSUN2 NUCLEOLIN NUMA1 NUP153 NUP155 NUP50 PARP1 PBRM1 PCBP1 PCBP2 PDCD11 PDS5A PELP1 PES1 PHC3 PHGDH PLEKHA5 PLK1 PML POLR1A
POLR2B POP1 PPP2R1A PRKAA1 PRKDC PRPF31 PRPF6 PRPF8 PRPH PSMC2 PSMC3 PSMD1 PSMD2 PSMD3 PTBP1 RAB38 RACK1 RANBP10 RANBP2 RANBP6 RANBP9 RANGAP1 RBM14 RBM14-RBM4 RBM15
RBM39 RFC1 RFC2 RFC4 RFC5 RICTOR RIOK1 RMP64 RPL11 RPL14 RPL18 RPL3 RPL38 RPL4 RPL6 RPL7 RPL8 RPLP0 RPLP0P6 RPLP2 RPRD2 RPS2 RPS25 RPS4X RPS8
RPS9 RRP12 RSL1D1 RUVBL1 RUVBL2 SAMD4B SEC16A SENP5 SF3A1 SF3A3 SF3B1 SF3B2 SFPQ SLFN5 SLTM SMARCA4 SMARCA5 SMARCC2 SMC1A SMC3 SMN1 SMN2 SNRNP200 SPEN SRBD1
SRP68 SRP72 SSBP1 STAG2 STRBP SUGP2 SYMPK SYNCRIP TCERG1 TCP1 TEX10 TFE3 TFEB TFEC TMOD3 TMPO TNPO1 TNPO3 TOP1 TOP2A TOP2B TRIM28 TRIM32 TRIM54 TRIP12
TRIP13 TRMT2A TTF2 TUBA1A TUBA4A TUBB1 TUBB2A TUBB3 TUBB4B TUBGCP3 TUFM UBC UBR4 UBR5 UFL1 USO1 USP11 USP15 USP4 USP7 USP9X VARS1 VPS18 VPS35 WDR18
WDR26 WDR77 XPO1 XPO5 XRCC5 XRCC6 XRN2 YWHAE ZC3H11A ZC3H11B ZCCHC8 ZNF148 ZNF281 ZNF644 ZNRD2
